Organism: Homo sapiens
Source: Harmonizome dataset GO Biological Process Annotations 2023
Set type: biological process
Association: gene-biological process associations from curated gene annotations
Measurement: association by literature curation

Genes (9):
MYH11 TCAP ACTA1 TTN LMOD3 ACTC1 CFLAR PROX1 ACTL8

Gene list: skeletal myofibril assembly
The process whose specific outcome is the progression of the skeletal myofibril over time, from its formation to the mature structure. A skeletal myofibril is a myofibril specific to skeletal muscle cells. (Gene Ontology, GO_0014866)
Link: http://amigo.geneontology.org/amigo/term/GO_0014866
